# MAP-kinase scaffold activity

Organism: Homo sapiens
Source: miEAA, miRPathDB GO Molecular function mature

microRNAs (1):
- hsa-miR-6816-5p
